Organism: Homo sapiens
Source: ChEA3 tissue library, heart
Content: genes co-expressed with the factor in samples of this tissue

Co-expressed genes (300):
OR7E94P, RP11-583F2.1, MOGAT3, RP11-365F18.3, TNIP3, SYCP3, ZBTB8A, RP5-961K14.2, RP11-38O23.4, TMEM239, MPLKIP, RP11-1099M24.7, GRAMD4P3, RP11-804M7.1, KLK2, RP11-102M11.1, CTD-2062F14.2, NLRP8, HSH2D, HYPK, CSF2RA, EEF1A1P25, CNR2, RPS3AP46, SPDYA,
AL928654.7, RBM22P2, CCL22, ST8SIA4, RP11-483G21.3, MTCO1P25, TMEM78, HRG, LDLRAD2, ZNF791, AC073065.3, CA6, DYNC1I2P1, IL12RB1, DMRT1, MGC2752, RP1-296G17.3, PDGFA, SLC4A5, AC005795.1, PDZD7, P2RX5-TAX1BP3, VSIG1, PCDH11Y, CD3G,
RP5-859M6.1, SULT1B1, AICDA, NR1I3, CCNH, CLNK, GDPGP1, PSG2, CYP4F8, RHBG, CTC-479C5.12, FFAR4, PRRG4, INGX, BTBD7P1, RP11-617J18.1, APOBEC3D, APOC1P1, ERN2, PRSS40A, CIITA, WHAMM, PRR27, SFT2D3, BTBD9,
ASB3, TACSTD2, AC107982.4, CETN3, CYP8B1, TBC1D8B, RPL10AP6, RNF39, MTND4P30, LRRC28, MS4A10, ZNF716, RP11-791G16.2, MSANTD1, C4orf33, HSP90AB4P, SLC6A14, HES2, RP11-15G8.1, RP11-2I17.1, ZNF554, CICP27, LYRM4, ONECUT3, XKR9,
RP11-444E17.6, KIR3DX1, CA5A, NEK5, TLCD2, CTRC, AL590235.1, ADAM29, BEX5, RP5-1198O20.5, CAPN12, CYP51A1P3, ST13P18, GP2, MMACHC, MITD1, TTC22, BCAS4, RASSF6, NEUROD2, CCN6, RP11-292B8.2, CIMIP2A, KCTD19, PRR3,
PITX1, CCDC27, SNX22, GGT6, MEGF11, RP11-566K19.12, ARSG, GAPDHP70, GATC, SLC5A5, RPL23AP61, CLDN22, PHYKPL, RP11-354K4.1, C9orf85, SPATA1, DOC2A, RP11-767L7.1, MARVELD2, PHC3, KCNG4, PLAC8, LSM8, RP11-49K24.6, CCT6B,
RP11-58E21.1, SPIB, PRAC1, MTHFD2P1, CENATAC, NEUROD1, HSP90AB7P, EGFL8, AC016712.1, RP11-290O12.1, PABPC3, CCDC152, CTD-2290C23.1, RP11-758I14.3, KMO, RPL23AP31, PSMD10P2, SYCE1L, SLC52A1, GCC1, HNRNPA1P43, ARL17B, SAG, RP11-113I24.1, RPL23AP57,
CFAP54, FSCN3, RPL17-C18orf32, RP11-473P24.2, DNASE1L3, XXBAC-BCX105G6.12, IQGAP2, RP11-203F10.6, DEGS2, TVP23A, CCDC74BP1, MOBP, EIF5AL1, HOXB13, NACA4P, GPR37L1, POU5F1B, CCDC90B, AC010733.5, B3GNT4, CTD-2192J16.20, C1orf56, RP11-179A10.2, PRICKLE4, SFI1,
RP11-356M20.2, RP11-468E2.2, TRIML2, IZUMO2, METTL21A, HOXA13, RP11-312J18.5, METTL14, ZNF430, ATP6V1C2, KLLN, RAD9A, RP11-531F16.3, RPL12P42, DDTL, HNRNPA1P55, TERB1, RNASEK-C17orf49, HMGN1P38, P2RY11, B3GAT2, MTATP8P1, ZCCHC9, CTB-96E2.2, HNRNPA1P54,
AARD, CRX, GPR83, IDO2, CCDC163, HOXD13, HERC2P5, ETFBKMT, TMEM213, TRAF6, FOXQ1, C5orf63, HERC2P8, LDHBP1, RP4-701O16.5, SH2D7, HPCA, GPR87, PSMC1P10, AC009245.3, RSPH9, CLDN10, TBCCD1, MTMR12, ZNF527,
RP11-648O15.1, RP11-624J6.2, CTD-2192J16.22, CYB5A, MED15P9, RP1-292B18.1, CMTM7, MKRN5P, AC013474.4, ANKS1B, RPS4XP6, H3-5, IL18BP, HTATSF1P1, SNRPB2, RPS2P55, TMCC3, SLC30A8, CNTD1, C15orf40, PRR23C, PCDHGA8, BBIP1, RP11-665C16.1, RSPO2,
RP11-677N16.1, RPL12P12, KCNMB3, DNAAF6, RP11-341N2.5, RP5-928E24.4, FOXO1, ACSBG1, BRF2, DOCK8-AS1, GINS3, BNIP3P28, PCMTD1P7, OLA1P2, SHLD2P1, TFAP2A, DPH6, SLC19A1, S100Z, TMEM212, RP11-382D8.5, EME1, PPIAL4G, HOOK3, CXCL14

Transcription factor: MYT1L (myelin transcription factor 1 like)
